PAX1 (paired box 1)
Homo sapiens, ChEA3 tissue library, other lower GI

Content: genes co-expressed with the factor in samples of this tissue

Co-expressed genes (300):
RP11-342L8.2, AGGF1P8, HFM1, KCNA2, PMP2, TEX15, PPM1E, AC008914.1, AL596220.1, PABPC1P7, OR11A1, PPP1R12A, ASF1A, EFCAB7, ZNF354C, SAMTOR, ZNF732, CTC-303L1.1, HECTD2, ETAA1, TRIM23, RARB, PAX9, RALGPS2, ZFP1,
TAS2R20, RP11-263K4.1, OVCH2, IL1RAPL2, TIGD7, ZNF658, TMPRSS11A, TSNAX-DISC1, RPS20P4, GNPDA2, RP11-144O23.8, CCNJ, IFNW1, RP11-526D8.11, ACSBG2, G2E3, SCEL, MIB1, TRUB1, RP3-425C14.6, PTAR1, ZDHHC17, TAF5, SMAD5, CADM2,
CDH26, SMARCAD1, SLITRK6, ADAM22, LZTFL1, DCAF16, ZNF678, ZMYM1, GYPB, ZNF180, NLGN1, ZFP69, RP11-346E8.1, HAPLN1, PTBP2, PPM1L, PLK4, CTD-2062F14.2, MAGEE2, GLP1R, SMIM13, IMPACT, NEDD1, CPSF6, XPO1,
RP11-586E1.1, RP11-210N13.1, PEG3, PPP4R4, RP11-573M3.3, RPE, EPM2AIP1, SUV39H2, KIAA1586, NXT2, CENPI, SLC25A40, TIMM9P2, CRYZP1, SET, BBS10, CTD-2623N2.3, AP000866.1, ZNF624, RP11-479F13.1, KRR1P1, LIN9, ALG10B, ANKRD20A10P, INSL4,
ARL6, CEP85L, NAP1L3, RP11-777F6.3, BCLAF1, SOHLH2, TAS2R14, CNOT7, C18orf54, CACNB4, VNN3P, ZNF184, GPR85, GYPE, DIMT1, TUBE1, ZNF670, ZNF510, VWDE, POLE2, NECAB1, ZNF84, DMTF1, SAXO6, ZBTB33,
BNIP3P40, ZNF644, MATR3, ZNF887P, CLHC1, CDH12P2, RFTN2, TMTC3, TRIQK, CHML, INTS6L, TMEM167A, BORA, ZNF24, LRRC40, GPR180, ALG6, TMEM168, CDC7, RCBTB2, CTD-2561J22.2, GAS2, ZBTB41, ZMAT4, ZNF92,
MANEA, RP11-611L7.2, RAB9B, TRPC6, ZNF602P, HS6ST2, CARF, DNA2, NFYB, RP11-603J24.9, FRS2, ZBED8, MTMR7, FANCM, ZNF572, GULP1, ASB4, RP3-382I10.7, POLI, TIA1, PYGO1, ST6GAL2, ZNF680, CBR4, SFPQ,
EIF3EP1, ZBTB6, RP11-656G20.1, PDE6C, ZNF239, ZNF17, RANBP3L, SOX2, RP11-347H15.3, NUFIP2, TRPC1, TRAPPC13, ZNF420, BNIP3P17, GXYLT1P3, TAS2R31, SP4, DSCC1, SPATA2P1, PPIP5K2, FZD3, EIF4E, POT1, IL7, C1GALT1P1,
ZMYM5, TRAV13-2, CGGBP1, CTC-493P15.2, CATSPERE, AACSP1, COX6B1P5, ZNF112, ZNF812P, RFX3, GOLGA8F, ZNF781, ZNF441, ZNF300, ZNF730, SLC25A36, ZNF385D, TMEM106B, TRIM33, MTX3, RP1-39G22.4, C4orf46, ZBTB14, WDR35, UBA6,
RAB28, HCFC2, PDIK1L, CASD1, GTF2A1, MIER1, STAM2, C9orf153, PHEX, RWDD4, AC007000.10, RCHY1, ZNF25, NAALAD2, ZBED5, PEX3, RP11-678L1.1, CSMD1, SLC68A2P, SLC39A10, RBAK, ZNF334, MTND4LP9, SLITRK2, FAM185BP,
ABCA11P, IFT80, EIF4EP1, TEX35, RBM26, ING3, TNPO1, ZMYM2, DPY19L1P1, RP11-64D22.1, ZNF117, FASTKD3, ZNF709, TRIM60P18, DOK6, UBE3A, TRMT13, QKI, ATG4C, ZNF214, PPAT, THOC1, RP11-255H23.2, COL21A1, KLHL7,
SPATA6, RANBP6, MAP10, RP11-724O16.1, SMAD4, VPS54, FGFR1OP2, ZFP2, SLC35A5, RLIG1, NUDT21, ZRSR2P1, CHIC1, RNF138, ELMOD2, GEN1, ZNF484, FUBP1, NEXMIF, WDR5B, LRRC70, RP11-409K15.1, PRPF40A, P2RY12, FAR1
